Organism: Mus musculus
Source: Alliance of Genome Resources disease annotations
Evidence codes: IEA electronic annotation

Associated genes (2):
- Tlr4 (toll-like receptor 4): marker via orthology, IEA based on Tlr4 (Rno)
- Tlr2 (toll-like receptor 2): marker via orthology, IEA based on Tlr2 (Rno)

Disease: hymenolepiasis
A parasitic helminthiasis infectious disease that involves infection of the bowel by Hymenolepis nana or Hymenolepis diminuta. The symptoms include diarrhea, gastrointestinal discomfort, itchy anus, poor appetite and weakness.
Identifier: DOID:10074
Synonyms: dwarf tapeworm infection; Hymenolepiases; Hymenolepis Infection; Hymenolepis Infections; hymenolepis infectious disease
Parent terms: is a parasitic helminthiasis infectious disease; is a Cestode Infections
